# ZBED1 (zinc finger BED-type containing 1)

Organism: Homo sapiens
Source: ChEA3 tissue library, brain
Content: genes co-expressed with the factor in samples of this tissue

Co-expressed genes (300):
AC254952.1, HMGN2P27, MIR9-1HG, DDR1, TRIM28, DCHS1, SELENON, FADS2, STARD7, PLXNB2, ACLY, MAZ, UBA1, NPEPL1, TUBB, MRC2, PTPN20CP, AGRN, CPSF1, DLG5, LLGL1, EXTL3, CACNG4, MAGED2, GPC1,
TTYH3, ACOX2, INPPL1, CAPN5, NOTCH1, SOX9, FLNA, NONO, NES, PLXNB1, MCL1, AKT1, TBC1D16, WSCD1, KLHDC8A, DAG1, SMCO2, EIF4G2, PHC1, RAB3D, PKN1, WDR6, DPYSL3, SH3PXD2B, MLC1,
FSCN1, EEF1G, SLC35E2B, DLX1, TMEM132A, PLCG1, RAVER1, SDC3, AC023908.1, CHPF, PIK3R6, TRRAP, IGSF3, CKB, MAN2B1, KDM2B, KRT13, BCAN, RPS2P5, HIP1, TTC12, PTPRS, TSSK5P, ADAR, CTNNA1,
GTF2IP4, SEC61A1, CHMP6, LAMB2, SEPTIN9, SLC4A2, SEMA5B, CD48, COL9A3, YWHAQ, COL22A1, AC093724.2, BAG6, EFNB2, LRP5, DBN1, AC213203.1, NDST1, VASH1, SCARF2, MSN, ITGA7, ADGRF5P1, GANAB, AC007389.1,
SCRIB, TUBA1A, CALR, KNL1, CDK3, IGFBP2, ZNF705A, ZBTB12, GFOD3P, EXOC7, EFEMP2, KDM3B, GLE1, TIMP2, RP11-231C14.6, LMNB2, SLC38A3, MYL6, CTNNB1, PTK7, CHST3, DCDC2C, PRRC2A, NUMA1, SLC12A4,
ERBB2, LY6D, EZR, TSSK1B, HNRNPA0, GRAMD1A, CTNND1, MAGED4B, CNGA3, SEMA5A, TNFRSF10C, LASP1, TRIB2, PRRC2B, GOLM1, LMF2, ENPP7P3, U2AF2, FXYD6, GSE1, FIBIN, IL17RD, RPS4Y1, TUBB3, COL4A2,
CDC42EP4, SBNO2, ASS1P12, ILK, PREX1, LRP4, SCAP, VPS11, ABL1, HDGF, IGLON5, PRKCSH, SDK1, FKBP9, TDH, EFNA2, TMBIM6, HLA-A, GTPBP1, CNTFR, NOTCH3, KIAA1191, UBA7, USF1, LRFN4,
CRMP1, TBC1D14, HEG1, EIF4G1, NDUFA3P3, CDH24, ADAMTS7, PCDHGC3, IMPA1P1, NEURL4, SEPTIN2, ZMYM4, TSPAN11, BCR, FBXL7, SYNE2, RAF1, SNCAIP, DNAAF19, CNOT12, KLHL17, UGT2B17, VCAN, XXBAC-BPG181B23.6, RP11-141C7.5,
SMG5, ADAM9, CRB2, USP22, RP4-583P15.14, AC027682.1, PGD, CD99, DISP3, CAPN1, OR3A3, ABCD1, TRIM47, ZFTA, CCAR2, RNASE2, SALL1, HEY2, C1R, FABP7, PTOV1, XAB2, PXDN, MAGED1, CHST10,
RP11-211A18.1, FAM25A, SP8, ARAF, IGHG2, GABRQ, GMIP, LGALS9DP, CHST11, ACTB, CSPG4P5, SH3BP4, PODXL, ATAT1, SLC25A29, NUCB1, NT5DC2, MMP15, UGT2A3, H1-0, ZMIZ1, IGHG4, TIA1, SUMF2, SLC75A1,
A2M, DEFB109D, H3C1, TMEM94, LL0XNC01-116E7.5, RP11-506K19.1, MVD, MTMR3, LFNG, DDX39B, FAAP100, RP11-351O2.2, OOSP1, RP11-458D21.5, ATF6B, DEFB109B, PTGFRN, NODAL, SLC6A9, TRAF7, TNC, ST3GAL1P1, DCLK2, CSPG4P13, VCAM1,
FOXN4, SFRP1, RP11-403I13.9, CORO1C, ARHGEF6, OBSL1, FZR1, TEAD2, LRP10, TMEM198B, NBPF10, CTD-2547E10.6, SPMIP3, NDOR1, UBC, FCGRT, FER1L6, RAB31, LA16C-60H5.7, RAB1B, GAREM2, GRN, REC8, DPYSL5, HP1BP3
